Organism: Caenorhabditis elegans
Source: WormEnrichr library GO Biological Process AutoRIF
Set type: genes linked to the term through PubMed papers that mention both

Genes (22):
atgl-1, bre-4, dhs-3, dpy-7, elt-2, flp-18, flp-21, hrde-1, ida-1, lin-11, lin-12, lpr-5, lys-4, morc-1, mthf-1, rbr-2, rrp-8, scd-1, set-1, set-2, set-25, Y82E9BR.3

Gene set: protein methylation (GO:0006479)
